Organism: Homo sapiens
Source: Enrichr library Azimuth Cell Types 2021
Set type: marker genes of a cell type
Resource: https://azimuth.hubmapconsortium.org/

Genes (10):
CD247 CST7 FCER1G GNLY GZMB KLRD1 KLRF1 NKG7 PRF1 TYROBP

Gene set: Natural Killer Cell CL0000623
